Organism: Homo sapiens
Source: Harmonizome dataset Pathway Commons Protein-Protein Interactions
Set type: interacting protein
Association: protein-protein associations from low-throughput or high-throughput protein-protein interaction data
Measurement: association by data aggregation

Genes (99):
- ACTA2 (actin alpha 2, smooth muscle)
- ACTG2 (actin gamma 2, smooth muscle)
- ACTN2 (actinin alpha 2)
- ACTN3 (actinin alpha 3)
- AKAP9 (A-kinase anchoring protein 9)
- CACNA1I (calcium voltage-gated channel subunit alpha1 I)
- CALD1 (caldesmon 1)
- CALM1 (calmodulin 1)
- CAMK2A (calcium/calmodulin dependent protein kinase II alpha)
- CAMK2B (calcium/calmodulin dependent protein kinase II beta)
- CAMK2D (calcium/calmodulin dependent protein kinase II delta)
- CAMK2G (calcium/calmodulin dependent protein kinase II gamma)
- CNGA1 (cyclic nucleotide gated channel subunit alpha 1)
- CNGB1 (cyclic nucleotide gated channel subunit beta 1)
- CPLX1 (complexin 1)
- DES (desmin)
- DLG4 (discs large MAGUK scaffold protein 4)
- DMD (dystrophin)
- GRIN1 (glutamate ionotropic receptor NMDA type subunit 1)
- GRIN2A (glutamate ionotropic receptor NMDA type subunit 2A)
- GRIN2B (glutamate ionotropic receptor NMDA type subunit 2B)
- GRIN2C (glutamate ionotropic receptor NMDA type subunit 2C)
- GRIN2D (glutamate ionotropic receptor NMDA type subunit 2D)
- ITGA1 (integrin subunit alpha 1)
- ITGB5 (integrin subunit beta 5)
- LMOD1 (leiomodin 1)
- MYBPC1 (myosin binding protein C1)
- MYBPC2 (myosin binding protein C2)
- MYBPC3 (myosin binding protein C3)
- MYH11 (myosin heavy chain 11)
- MYH3 (myosin heavy chain 3)
- MYH6 (myosin heavy chain 6)
- MYH8 (myosin heavy chain 8)
- MYL1 (myosin light chain 1)
- MYL12B (myosin light chain 12B)
- MYL2 (myosin light chain 2)
- MYL3 (myosin light chain 3)
- MYL4 (myosin light chain 4)
- MYL6 (myosin light chain 6)
- MYL6B (myosin light chain 6B)
- MYL9 (myosin light chain 9)
- NEB (nebulin)
- NEFL (neurofilament light chain)
- NFATC1 (nuclear factor of activated T cells 1)
- NFATC2 (nuclear factor of activated T cells 2)
- NFATC3 (nuclear factor of activated T cells 3)
- PLA2G4A (phospholipase A2 group IVA)
- PPFIA1 (PPFI scaffold protein A1)
- PPFIA2 (PPFI scaffold protein A2)
- PPFIA3 (PPFI scaffold protein A3)
- PPFIA4 (PPFI scaffold protein A4)
- PPP3CA (protein phosphatase 3 catalytic subunit alpha)
- PPP3CB (protein phosphatase 3 catalytic subunit beta)
- PPP3R1 (protein phosphatase 3 regulatory subunit B, alpha)
- PRKCA (protein kinase C alpha)
- PRKCB (protein kinase C beta)
- PRKCD (protein kinase C delta)
- PRKCZ (protein kinase C zeta)
- PXN (paxillin)
- PYGB (glycogen phosphorylase B)
- PYGL (glycogen phosphorylase L)
- PYGM (glycogen phosphorylase, muscle associated)
- RAB3A (RAB3A, member RAS oncogene family)
- RASGRF1 (Ras protein specific guanine nucleotide releasing factor 1)
- RASGRF2 (Ras protein specific guanine nucleotide releasing factor 2)
- RASGRP1 (RAS guanyl releasing protein 1)
- RASGRP2 (RAS guanyl releasing protein 2)
- RASGRP4 (RAS guanyl releasing protein 4)
- RHO (rhodopsin)
- RIMS1 (regulating synaptic membrane exocytosis 1)
- SLC17A7 (solute carrier family 17 member 7)
- SNAP25 (synaptosome associated protein 25)
- SORBS1 (sorbin and SH3 domain containing 1)
- SORBS3 (sorbin and SH3 domain containing 3)
- STX1A (syntaxin 1A)
- STXBP1 (syntaxin binding protein 1)
- SYT1 (synaptotagmin 1)
- SYT5 (synaptotagmin 5)
- TCAP (titin-cap)
- TLN1 (talin 1)
- TMOD1 (tropomodulin 1)
- TNNC1 (troponin C1, slow skeletal and cardiac type)
- TNNC2 (troponin C2, fast skeletal type)
- TNNI1 (troponin I1, slow skeletal type)
- TNNI2 (troponin I2, fast skeletal type)
- TNNI3 (troponin I3, cardiac type)
- TNNT1 (troponin T1, slow skeletal type)
- TNNT2 (troponin T2, cardiac type)
- TNNT3 (troponin T3, fast skeletal type)
- TPM1 (tropomyosin 1)
- TPM2 (tropomyosin 2)
- TPM3 (tropomyosin 3)
- TPM4 (tropomyosin 4)
- TSPOAP1 (TSPO associated protein 1)
- TTN (titin)
- UNC13B (unc-13 homolog B)
- VAMP2 (vesicle associated membrane protein 2)
- VCL (vinculin)
- VIM (vimentin)

Gene set: CATSPER2
cation channel, sperm associated 2. Calcium ions play a primary role in the regulation of sperm motility. This gene belongs to a family of putative cation channels that are specific to spermatozoa and localize to the flagellum. The protein family features a single repeat with six membrane-spanning segments and a predicted calcium-selective pore region. This gene is part of a tandem repeat on chromosome 15q15; the second copy of this gene is thought to be a pseudogene. Alternatively spliced transcript variants have been found for this gene. [provided by RefSeq, Jan 2014] (NCBI Entrez Gene Database, 117155)
Link: http://www.ncbi.nlm.nih.gov/gene/117155
